# alpha thalassemia-X-linked intellectual disability syndrome

Organism: Rattus norvegicus
Source: Alliance of Genome Resources disease annotations
Evidence codes: IEA electronic annotation

A syndrome characterized by a variable phenotype including distinctive craniofacial features, genital anomalies, hypotonia, and mild-to-profound developmental delay or intellectual disability, and alpha thalassemia that has material basis in mutation in the ATRX gene on Xq21.

Associated genes (1):
- Atrx (ATRX, chromatin remodeler): implicated via orthology, IEA based on ATRX (Hsa), Atrx (Mmu), atrx (Dre)

Identifier: DOID:0110030
Synonyms: alpha-thalassemia/intellectual disability syndrome; alpha-thalassemia-mental retardation syndrome, nondeletion type; alpha-thalassemia mental retardation syndrome, non deletion type, X-linked; alpha-thalassemia-mental retardation syndrome, nondeletion type, X-linked; alpha-thalassemia-mental retardation, X-linked; Alpha-thalassemia X-linked mental retardation syndrome
Parent terms: is a X-linked dominant disease; is a alpha thalassemia; is a syndrome; is a X-Linked Intellectual Developmental Disorders
